Organism: Mus musculus
Source: SMPDB, Enrichment Map gene sets
Note: members projected from human orthologs

Genes (14):
Gapdhs, Pkm, Pgk2, G6pc3, Eno1b, Pfkp, Galm, Tpi1, Aldob, Gpi1, Pgam1, Hk1, Slc2a13, Bpgm

Pathway: Glycogenosis, Type VII. Tarui Disease
Identifier: SMP0120596
